Organism: Homo sapiens
Source: Probes & Drugs

Targets (38):
- PSMC1 (proteasome 26S subunit, ATPase 1): biochemical pActivity 7.54
- PSMA4 (proteasome 20S subunit alpha 4): biochemical pActivity 7.54
- PSMD6 (proteasome 26S subunit, non-ATPase 6): biochemical pActivity 7.54
- PSMD1 (proteasome 26S subunit, non-ATPase 1): biochemical pActivity 7.54
- PSMB5 (proteasome 20S subunit beta 5): biochemical pActivity 7.54
- PSMB6 (proteasome 20S subunit beta 6): biochemical pActivity 7.54
- PSMB1 (proteasome 20S subunit beta 1): biochemical pActivity 7.54
- PSMB9 (proteasome 20S subunit beta 9): biochemical pActivity 7.54
- PSMA2 (proteasome 20S subunit alpha 2): biochemical pActivity 7.54
- PSMA1 (proteasome 20S subunit alpha 1): biochemical pActivity 7.54
- PSMC3 (proteasome 26S subunit, ATPase 3): biochemical pActivity 7.54
- PSMA8 (proteasome 20S subunit alpha 8): biochemical pActivity 7.54
- PSMB4 (proteasome 20S subunit beta 4): biochemical pActivity 7.54
- SEM1 (SEM1 26S proteasome subunit): biochemical pActivity 7.54
- PSMD2 (proteasome 26S subunit ubiquitin receptor, non-ATPase 2): biochemical pActivity 7.54
- PSMB11 (proteasome subunit beta 11): biochemical pActivity 7.54
- PSMB2 (proteasome 20S subunit beta 2): biochemical pActivity 7.54
- PSMD8 (proteasome 26S subunit, non-ATPase 8): biochemical pActivity 7.54
- PSMC4 (proteasome 26S subunit, ATPase 4): biochemical pActivity 7.54
- PSMB3 (proteasome 20S subunit beta 3): biochemical pActivity 7.54
- PSMA3 (proteasome 20S subunit alpha 3): biochemical pActivity 7.54
- PSMD14 (proteasome 26S subunit, non-ATPase 14): biochemical pActivity 7.54
- PSMA5 (proteasome 20S subunit alpha 5): biochemical pActivity 7.54
- PSMC2 (proteasome 26S subunit, ATPase 2): biochemical pActivity 7.54
- PSMB7 (proteasome 20S subunit beta 7): biochemical pActivity 7.54
- ADRM1 (ADRM1 26S proteasome ubiquitin receptor): biochemical pActivity 7.54
- PSMD4 (proteasome 26S subunit ubiquitin receptor, non-ATPase 4): biochemical pActivity 7.54
- PSMB10 (proteasome 20S subunit beta 10): biochemical pActivity 7.54
- PSMD11 (proteasome 26S subunit, non-ATPase 11): biochemical pActivity 7.54
- PSMC5 (proteasome 26S subunit, ATPase 5): biochemical pActivity 7.54
- PSMD13 (proteasome 26S subunit, non-ATPase 13): biochemical pActivity 7.54
- PSMB8 (proteasome 20S subunit beta 8): biochemical pActivity 7.54
- PSMA7 (proteasome 20S subunit alpha 7): biochemical pActivity 7.54
- PSMA6 (proteasome 20S subunit alpha 6): biochemical pActivity 7.54
- PSMD12 (proteasome 26S subunit, non-ATPase 12): biochemical pActivity 7.54
- PSMD7 (proteasome 26S subunit, non-ATPase 7): biochemical pActivity 7.54
- PSMD3 (proteasome 26S subunit, non-ATPase 3): biochemical pActivity 7.54
- PSMC6 (proteasome 26S subunit, ATPase 6): biochemical pActivity 7.54

Compound: PD085825
